calcium-dependent cysteine-type endopeptidase inhibitor activity
Mus musculus, Gene Ontology annotations

Binds to and stops, prevents or reduces the activity of a calcium-dependent cysteine-type endopeptidase, any enzyme that hydrolyzes peptide bonds in polypeptides by a mechanism in which the sulfhydryl group of a cysteine residue at the active center acts as a nucleophile in a calcium-dependent manner.

Identifier: GO:0010859
Parent terms: is a cysteine-type endopeptidase inhibitor activity
Aspect: molecular function
Evidence codes: IBA biological aspect of ancestor; IEA electronic annotation; ISO sequence orthology

Genes annotated directly (2):
- Capn2 (calpain 2): enables, IEA; ISO
- Cast (calpastatin): enables, IBA; ISO
